Regulator (lncRNA or gene): LINC00599 (MIR124-1 host gene)
Species: Homo sapiens
Database: LncTarD

Positively regulated targets (1):
- KLF16 (KLF transcription factor 16): Glioblastoma, ceRNA(miR-185-5p), cell growth(-);apoptosis process(+); PMID 29953649

Negatively regulated targets (1):
- miR-185-5p: Prostate cancer, sponge, cancer progression(+); PMID 29887969
